Organism: Homo sapiens
Source: Enrichr library Virus-Host PPI P-HIPSTer 2020
Set type: human proteins that interact, or are predicted to interact, with a virus or viral protein
Resource: http://phipster.org/

Genes (17):
APP, ATM, BAG3, BRCA1, EP300, GRB2, SFN, SRC, STAT1, STAT3, TRIM28, YWHAB, YWHAE, YWHAG, YWHAH, YWHAQ, YWHAZ

Gene list: Vaccinia virus Ankara Toll/IL1-receptor signalling interference protein A46
